# RP11-247I13.7

Organism: Homo sapiens
Source: miEAA, NPInter mature

microRNAs (9):
- hsa-miR-892c-3p
- hsa-miR-516b-3p
- hsa-miR-106a-3p
- hsa-miR-516a-3p
- hsa-miR-433-3p
- hsa-miR-5007-5p
- hsa-miR-532-3p
- hsa-miR-3622a-3p
- hsa-miR-4493
